Organism: Danio rerio
Source: Alliance of Genome Resources curated wild-type expression
Aspect: zebrafish anatomy
Further genes annotated only to more specific terms: 704

Genes expressed here (291):
- aars1: (Larval:Protruding-mouth, RNA in situ) PMID:34872004; (Hatching:Long-pec, RNA in situ) PMID:34872004
- acana: (Larval:Protruding-mouth, RNA in situ) PMID:22787265
- actn2b: (Larval:Day 5, RNA in situ) PMID:22253474; (Larval:Day 4, immunohistochemistry) PMID:22253474
- actn3a: (Larval:Day 5, RNA in situ) PMID:22253474
- actn3b: (Larval:Day 5, RNA in situ) PMID:22253474
- actn4 (actinin, alpha 4): (Larval:Day 5, RNA in situ) PMID:22253474
- ahi1: (Larval:Day 4, RNA in situ) PMID:18785627; (Larval:Protruding-mouth, RNA in situ) PMID:30949029; 1 more
- aimp1a: (Larval:Protruding-mouth, RNA in situ) PMID:34872004; (Larval:Day 4, RNA in situ) PMID:34872004; 1 more
- aimp2: (Larval:Day 4, RNA in situ) PMID:34872004; (Larval:Protruding-mouth, RNA in situ) PMID:34872004; 1 more
- aldh1a2: (Pharyngula:Prim-5, RNA in situ) PMID:20423710; (Segmentation:14-19 somites, RNA in situ) PMID:20927131; 3 more
- and2: (Larval:Protruding-mouth, RNA in situ) PMID:20574421
- anos1a: (Larval:Protruding-mouth, RNA in situ) PMID:10585565
- apoeb: (Larval:Day 4, RNA in situ) PMID:9238027
- aqp10b: (Larval:Day 4, RNA in situ) PMID:30951885; (Hatching:Long-pec, RNA in situ) PMID:30951885
- aqp11: (Hatching:Long-pec, RNA in situ) PMID:30951885; (Larval:Protruding-mouth, RNA in situ) PMID:30951885; 1 more
- aqp4: (Pharyngula:Prim-25, RNA in situ) PMID:30951885; (Segmentation:26+ somites, RNA in situ) PMID:30951885
- arf1: (Hatching:Pec-fin, RNA in situ) PMID:19320994; (Larval:Protruding-mouth, RNA in situ) PMID:19320994; 5 more
- aspm: (Hatching:Long-pec, RNA in situ) PMID:21620798
- atp5f1a: (Larval:Day 4, RNA in situ) PMID:22465854; (Hatching:Long-pec, RNA in situ) PMID:22465854
- axin2: (Hatching:Long-pec, RNA in situ) PMID:26689368
- barx1: (Hatching:Long-pec, RNA in situ) PMID:18590717; (Pharyngula:Prim-15, RNA in situ) PMID:18590717
- bdnf: (Larval:Day 4, immunohistochemistry) PMID:11600319
- bmp1a: (Larval:Protruding-mouth, RNA in situ) PMID:22482805
- brpf1: (Larval:Protruding-mouth, RNA in situ) PMID:18469222; (Pharyngula:Prim-5, RNA in situ) PMID:18469222
- carmil1: (Larval:Protruding-mouth, RNA in situ) PMID:26426389
- cbfb: (Larval:Protruding-mouth, RNA in situ) PMID:20605922; (Adult, RT-PCR) PMID:25575784
- cd36: (Juvenile:Days 45-89, RNA in situ) PMID:26915754; (Juvenile:Days 30-44, RNA in situ) PMID:26915754
- cdipt: (Larval:Day 4, RNA in situ) PMID:21488074; (Pharyngula:Prim-5, RNA in situ) PMID:21488074; 3 more
- cdkn1a: (Hatching:Long-pec, RNA in situ) PMID:26225764
- cers2a: (Larval:Day 5, RNA in situ) PMID:23203913
- cers2b: (Larval:Day 5, RNA in situ) PMID:23203913; (Pharyngula:Prim-5, RNA in situ) PMID:23203913
- cers3a: (Larval:Day 5, RNA in situ) PMID:23203913
- cers3b: (Larval:Day 5, RNA in situ) PMID:23203913
- cers4a (ceramide synthase 4a): (Larval:Day 5, RNA in situ) PMID:23203913
- cers4b: (Larval:Day 5, RNA in situ) PMID:23203913
- cers5: (Larval:Day 5, RNA in situ) PMID:23203913
- cers6: (Larval:Day 5, RNA in situ) PMID:23203913
- cfdp1 (chromatin remodeling protein CFDP1): (Pharyngula:Prim-5, immunohistochemistry) PMID:29107067; (Hatching:Long-pec, immunohistochemistry) PMID:29107067
- cftr: (Pharyngula:Prim-5, RNA in situ) PMID:29449653
- chaf1b: (Pharyngula:Prim-5, RNA in situ) PMID:18156805; (Hatching:Long-pec, RNA in situ) PMID:18156805
- chchd4b: (Larval:Day 5, RNA in situ) PMID:30457989
- cited4b: (Pharyngula:Prim-5, RNA in situ) PMID:23789100
- clcn2c: (Larval:Day 5, RNA in situ) PMID:25236920
- clcn7: (Larval:Protruding-mouth, RNA in situ) PMID:30867839; (Larval:Day 4, RNA in situ) PMID:30867839
- col2a1a (collagen, type II, alpha 1a): (Larval:Protruding-mouth, RNA in situ) PMID:25340762; (Larval:Protruding-mouth, RNA in situ) PMID:26657540; 3 more
- col4a3: (Larval:Day 4, RNA in situ) PMID:35716957
- col4a4: (Larval:Day 4, RNA in situ) PMID:35716957
- col4a5: (Larval:Day 4, RNA in situ) PMID:35716957
- col4a6: (Larval:Day 4, RNA in situ) PMID:35716957
- col6a1: (Hatching:Long-pec, RNA in situ) PMID:31882701; (Larval:Protruding-mouth, RNA in situ) PMID:31882701
- col9a2: (Larval:Day 5, RNA in situ) PMID:23159952
- crestin: (Larval:Protruding-mouth, RNA in situ) PMID:19323830; (Pharyngula:Prim-5, RNA in situ) PMID:23667588; 2 more
- ctsk: (Larval:Day 4, RNA in situ) PMID:24567948; (Larval:Protruding-mouth, RNA in situ) PMID:24567948; 2 more
- cxcl12a: (Larval:Protruding-mouth, RNA in situ) PMID:22342843
- cxcl12b (C-X-C motif chemokine ligand 12b): (Larval:Protruding-mouth, RNA in situ) PMID:22342843
- cyp26a1: (Segmentation:14-19 somites, RNA in situ) PMID:17998248
- cyp26b1: (Larval:Day 6, RNA in situ) PMID:18927155; (Larval:Protruding-mouth, RNA in situ) PMID:18927155
- dachb (dachshund b): (Pharyngula:Prim-15, RNA in situ) PMID:11850192
- dachc: (Pharyngula:Prim-5, RNA in situ) PMID:11850192
- dars1: (Larval:Protruding-mouth, RNA in situ) PMID:34872004; (Hatching:Long-pec, RNA in situ) PMID:34872004
- ddb1: (Hatching:Long-pec, RNA in situ) PMID:26225764; (Larval:Protruding-mouth, RNA in situ) PMID:26225764
- ddit4: (Larval:Day 4, RNA in situ) PMID:23300740
- ddx18: (Pharyngula:Prim-5, RNA in situ) PMID:21727187
- ddx46 (DEAD-box helicase 46): (Larval:Day 4, RNA in situ) PMID:22442707
- dkk1a: (Larval:Protruding-mouth, RNA in situ) PMID:21889616
- dkk1b: (Pharyngula:Prim-5, RNA in situ) PMID:21889616; (Larval:Protruding-mouth, RNA in situ) PMID:21889616; 1 more
- dkk3b: (Larval:Day 4, RNA in situ) PMID:21889616; (Larval:Protruding-mouth, RNA in situ) PMID:21889616
- dlx1a: (Pharyngula:Prim-5, RNA in situ) PMID:34293450; (Larval:Protruding-mouth, RNA in situ) PMID:34293450; 3 more
- dlx2a: (Segmentation:20-25 somites, RNA in situ) PMID:20423710; (Hatching:Long-pec, RNA in situ) PMID:16509892; 30 more
- dlx3b: (Segmentation:14-19 somites, RNA in situ) PMID:21264220; (Hatching:Long-pec, RNA in situ) PMID:23667588; 3 more
- dlx4a: (Larval:Protruding-mouth, RNA in situ) PMID:16509892
- dlx4b: (Pharyngula:Prim-5, RNA in situ) PMID:21264220; (Segmentation:14-19 somites, RNA in situ) PMID:21264220
- dlx5a: (Hatching:Long-pec, RNA in situ) PMID:34293450; (Larval:Protruding-mouth, RNA in situ) PMID:22914741; 2 more
- dlx6a: (Larval:Protruding-mouth, RNA in situ) PMID:22914741
- edn1: (Pharyngula:Prim-5, RNA in situ) PMID:21347725; (Pharyngula:Prim-15, RNA in situ) PMID:19439494
- eftud2: (Hatching:Long-pec, RNA in situ) PMID:26118977; (Larval:Protruding-mouth, RNA in situ) PMID:26118977
- eif4e2: (Hatching:Long-pec, RNA in situ) PMID:30902983; (Larval:Protruding-mouth, RNA in situ) PMID:30902983
- elk1: (Hatching:Long-pec, RNA in situ) PMID:26689368
- eprs1: (Hatching:Long-pec, RNA in situ) PMID:34872004; (Larval:Protruding-mouth, RNA in situ) PMID:34872004
- ercc2: (Adult, RT-PCR) PMID:22187342
- esco2: (Pharyngula:Prim-25, RNA in situ) PMID:21637801
- ets1: (Hatching:Long-pec, RNA in situ) PMID:26689368
- ets2: (Hatching:Long-pec, RNA in situ) PMID:26689368
- etv4 (ETS variant transcription factor 4): (Hatching:Long-pec, RNA in situ) PMID:26689368
- etv5b: (Hatching:Long-pec, RNA in situ) PMID:26689368
- ezh2: (Hatching:Long-pec, RNA in situ) PMID:30867490; (Larval:Protruding-mouth, RNA in situ) PMID:28887218; 3 more
- f2r: (Hatching:Long-pec, RNA in situ) PMID:21181945
- f2rl1.2: (Larval:Protruding-mouth, RNA in situ) PMID:21181945
- faf1 (Fas associated factor 1): (Hatching:Long-pec, RNA in situ) PMID:21295280
- farsa: (Larval:Protruding-mouth, RNA in situ) PMID:34872004; (Hatching:Long-pec, RNA in situ) PMID:34872004
- fgf10a (fibroblast growth factor 10a): (Pharyngula:Prim-15, RNA in situ) PMID:12399308
- fgf3: (Hatching:Long-pec, RNA in situ) PMID:26689368
- fgf8a: (Hatching:Long-pec, RNA in situ) PMID:19782672
- fmnl1a: (Hatching:Long-pec, RNA in situ) PMID:23072729
- foxc1a: (Pharyngula:Prim-25, RNA in situ) PMID:29777011; (Larval:Day 4, RNA in situ) PMID:19458328; 1 more
- foxc1b: (Pharyngula:Prim-25, RNA in situ) PMID:19458328; (Pharyngula:Prim-5, RNA in situ) PMID:19458328; 2 more
- foxd2: (Pharyngula:Prim-25, RNA in situ) PMID:29777011
- foxf1: (Pharyngula:Prim-25, RNA in situ) PMID:29777011
- frem3: (Pharyngula:Prim-5, RNA in situ) PMID:19007914; (Hatching:Long-pec, RNA in situ) PMID:19007914
- galr1a (galanin receptor 1a): (Larval:Protruding-mouth, RNA in situ) PMID:23268327
- gars1 (glycyl-tRNA synthetase 1): (Hatching:Long-pec, RNA in situ) PMID:34872004; (Larval:Day 4, RNA in situ) PMID:34872004; 1 more
- gcm2: (Larval:Protruding-mouth, RNA in situ) PMID:18167555
- gja5a (gap junction protein, alpha 5a): (Larval:Day 4, RNA in situ) PMID:14704230; (Larval:Protruding-mouth, RNA in situ) PMID:14704230; 1 more
- gnav1: (Larval:Protruding-mouth, RNA in situ) PMID:19164534
- gpc1b: (Pharyngula:Prim-5, RNA in situ) PMID:24244720
- gpr84: (Larval:Day 5, RNA in situ) PMID:24704214; (Larval:Protruding-mouth, RNA in situ) PMID:24704214
- grhl1: (Larval:Protruding-mouth, RNA in situ) PMID:19757382; (Larval:Day 5, RNA in situ) PMID:19757382
- gspt1l: (Hatching:Pec-fin, RNA in situ) PMID:28285134; (Pharyngula:Prim-25, RNA in situ) PMID:28285134; 1 more
- hand2: (Pharyngula:Prim-25, RNA in situ) PMID:10906469; (Pharyngula:Prim-15, RNA in situ) PMID:19439494; 7 more
- hint2 (histidine triad nucleotide binding protein 2): (Hatching:Long-pec, RNA in situ) PMID:19320994; (Pharyngula:Prim-15, RNA in situ) PMID:19320994; 5 more
- hoxa2b: (Pharyngula:Prim-15, RNA in situ) PMID:18469222; (Pharyngula:Prim-5, RNA in situ) PMID:19488987; 1 more
- hoxa3a: (Pharyngula:Prim-15, RNA in situ) PMID:24040141; (Segmentation:26+ somites, RNA in situ) PMID:15054858
- hoxb1b: (Pharyngula:Prim-5, RNA in situ) PMID:20423710
- hoxb3a: (Segmentation:26+ somites, RNA in situ) PMID:15054858; (Pharyngula:Prim-5, RNA in situ) PMID:23667588; 1 more
- hoxd4a (homeobox D4a): (Pharyngula:Prim-5, RNA in situ) PMID:23554940; (Hatching:Long-pec, RNA in situ) PMID:18627100
- hsd20b2: (Larval:Day 4, RNA in situ) PMID:22061621; (Hatching:Long-pec, RNA in situ) PMID:22061621; 1 more
- hspa5: (Larval:Day 4, RNA in situ) PMID:36576422; (Hatching:Long-pec, RNA in situ) PMID:36576422
- hspa8: (Hatching:Long-pec, RNA in situ) PMID:36576422
- iars1: (Hatching:Long-pec, RNA in situ) PMID:34872004; (Larval:Protruding-mouth, RNA in situ) PMID:34872004
- idh1: (Hatching:Long-pec, RNA in situ) PMID:25778530
- idh2: (Pharyngula:Prim-25, RNA in situ) PMID:25778530; (Hatching:Long-pec, RNA in situ) PMID:25778530
- il17rd: (Hatching:Long-pec, RNA in situ) PMID:26689368
- iqgap1: (Larval:Day 5, RNA in situ) PMID:26286209
- iqgap3: (Larval:Day 5, RNA in situ) PMID:26286209
- irs1: (Larval:Days 7-13, RNA in situ) PMID:29390112
- itga5: (Pharyngula:Prim-5, RNA in situ) PMID:24897542
- itgb1b: (Larval:Protruding-mouth, RNA in situ) PMID:26310270; (Hatching:Long-pec, RNA in situ) PMID:26310270
- itpr3: (Hatching:Long-pec, RNA in situ) PMID:19320994; (Pharyngula:Prim-5, RNA in situ) PMID:19320994; 5 more
- jam2b: (Hatching:Long-pec, RNA in situ) PMID:22815827
- junba: (Hatching:Long-pec, RNA in situ) PMID:20605922; (Larval:Protruding-mouth, RNA in situ) PMID:20605922
- kat2a: (Pharyngula:Prim-5, RNA in situ) PMID:30424580; (Pharyngula:Prim-25, RNA in situ) PMID:30424580
- kat2b: (Pharyngula:Prim-5, RNA in situ) PMID:30424580; (Hatching:Long-pec, RNA in situ) PMID:30424580
- kcnmb3: (Larval:Protruding-mouth, RNA in situ) PMID:33728688
- kctd10: (Pharyngula:Prim-15, RNA in situ) PMID:24430697; (Pharyngula:Prim-5, RNA in situ) PMID:24430697
- kdm6a: (Larval:Day 4, RNA in situ) PMID:23354975
- kita: (Pharyngula:Prim-5, RNA in situ) PMID:18068699
- l1camb: (Pharyngula:Prim-15, RNA in situ) PMID:21073867
- lama1: (Larval:Protruding-mouth, RNA in situ) PMID:21246659
- lama5: (Larval:Protruding-mouth, RNA in situ) PMID:21246659
- lamb1a (laminin subunit beta 1a): (Larval:Protruding-mouth, RNA in situ) PMID:21246659
- lamb2: (Larval:Protruding-mouth, RNA in situ) PMID:21246659
- lamb2l: (Larval:Protruding-mouth, RNA in situ) PMID:21246659
- lamb4: (Larval:Protruding-mouth, RNA in situ) PMID:21246659
- lamc1: (Larval:Protruding-mouth, RNA in situ) PMID:21246659
- lamc3: (Hatching:Long-pec, RNA in situ) PMID:21246659; (Larval:Protruding-mouth, RNA in situ) PMID:21246659
- lef1: (Hatching:Long-pec, RNA in situ) PMID:26689368
- lix1l: (Hatching:Long-pec, RNA in situ) PMID:23559552
- lmo7a (LIM domain 7a): (Hatching:Long-pec, RNA in situ) PMID:19035355
- loxl3b: (Hatching:Long-pec, RNA in situ) PMID:21244857
- lpla: (Larval:Day 4, RNA in situ) PMID:24905963; (Larval:Day 5, RNA in situ) PMID:24905963
- lrig3: (Pharyngula:Prim-5, RNA in situ) PMID:18287203
- lzts2a: (Larval:Day 4, RNA in situ) PMID:22057270; (Hatching:Long-pec, RNA in situ) PMID:22057270
- mab21l1: (Larval:Day 5, RNA in situ) PMID:21360786; (Larval:Protruding-mouth, RNA in situ) PMID:21360786
- mab21l2 (mab-21-like 2): (Larval:Day 4, RNA in situ) PMID:36576422; (Larval:Day 5, RNA in situ) PMID:21360786; 2 more
- mars1: (Larval:Protruding-mouth, RNA in situ) PMID:34872004; (Larval:Day 4, RNA in situ) PMID:34872004; 1 more
- mb: (Larval:Day 4, RNA in situ) PMID:19378255
- mcoln1a: (Adult, RT-PCR) PMID:23585356
- mecom: (Pharyngula:Prim-15, RNA in situ) PMID:27638855; (Larval:Protruding-mouth, RNA in situ) PMID:26436547
- mecp2: (Adult, RT-PCR)
- mef2ca: (Pharyngula:Prim-5, RNA in situ) PMID:24844180; (Adult, RT-PCR) PMID:26705761
- mef2cb: (Adult, RT-PCR) PMID:26705761
- meis1b (Meis homeobox 1 b): (Hatching:Long-pec, RNA in situ) PMID:23559552
- meis2a: (Hatching:Long-pec, RNA in situ) PMID:23559552
- meis3: (Pharyngula:Prim-15, RNA in situ) PMID:26354419
- men1: (Hatching:Long-pec, RNA in situ) PMID:10818209
- metap2b: (Larval:Protruding-mouth, RNA in situ) PMID:21937698; (Hatching:Long-pec, RNA in situ) PMID:21937698
- mif: (Hatching:Long-pec, RNA in situ) PMID:22210003; (Hatching:Long-pec, RNA in situ) PMID:18068224; 1 more
- mir214a: (Adult, RT-PCR) PMID:29487295
- mir223: (Adult, RT-PCR) PMID:25869932
- mkxa: (Hatching:Long-pec, immunohistochemistry) PMID:20014404
- mllt3: (Larval:Protruding-mouth, RNA in situ) PMID:35429189
- mych: (Pharyngula:Prim-15, RNA in situ) PMID:18446220; (Pharyngula:Prim-5, RNA in situ) PMID:18446220
- naa10 (N-alpha-acetyltransferase 10, NatA catalytic subuni): (Larval:Protruding-mouth, RNA in situ) PMID:26251455
- nap1l1: (Hatching:Long-pec, RNA in situ) PMID:31669493; (Pharyngula:Prim-5, RNA in situ) PMID:31669493; 1 more
- nap1l4a (nucleosome assembly protein 1-like 4a): (Hatching:Long-pec, RNA in situ) PMID:31669493; (Larval:Protruding-mouth, RNA in situ) PMID:31669493
- nars1: (Hatching:Long-pec, RNA in situ) PMID:34872004; (Larval:Day 4, RNA in situ) PMID:34872004; 1 more
- nav3: (Larval:Day 4, RNA in situ) PMID:35039994
- nbl1 (NBL1, DAN family BMP antagonist): (Pharyngula:Prim-5, RNA in situ) PMID:19320994; (Pharyngula:Prim-15, RNA in situ) PMID:19320994; 5 more
- ndufs4: (Larval:Protruding-mouth, RNA in situ) PMID:22465854; (Larval:Day 5, RNA in situ) PMID:22465854; 1 more
- nes: (Larval:Protruding-mouth, RNA in situ) PMID:38235293
- nkx2-3: (Pharyngula:Prim-15, RNA in situ) PMID:12618131; (Larval:Protruding-mouth, RNA in situ) PMID:12618131; 1 more
- nkx3-2: (Hatching:Long-pec, RNA in situ) PMID:22011226
- nol9: (Larval:Protruding-mouth, RNA in situ) PMID:26624285; (Larval:Day 5, RNA in situ) PMID:26624285; 1 more
- notch1a: (Larval:Protruding-mouth, RNA in situ) PMID:38235293
- npas3 (neuronal PAS domain protein 3): (Hatching:Long-pec, RNA in situ) PMID:23408798
- npr2: (Pharyngula:Prim-25, RNA in situ) PMID:30018004; (Pharyngula:Prim-5, RNA in situ) PMID:30018004; 2 more
- nqo1: (Larval:Protruding-mouth, RNA in situ) PMID:32889095; (Larval:Day 4, RNA in situ) PMID:32889095; 1 more
- nrp2b: (Segmentation:14-19 somites, RNA in situ) PMID:23791820; (Pharyngula:Prim-5, RNA in situ) PMID:23791820; 1 more
- nup62l: (Larval:Day 4, RNA in situ) PMID:25605329; (Hatching:Long-pec, RNA in situ) PMID:25605329; 1 more
- otx1: (Pharyngula:Prim-5, RNA in situ) PMID:23714367
- pax9: (Pharyngula:Prim-25, RNA in situ) PMID:22011226; (Hatching:Long-pec, RNA in situ) PMID:22011226
- pcdh18a: (Pharyngula:Prim-5, RNA in situ) PMID:18468594; (Hatching:Long-pec, RNA in situ) PMID:18468594; 5 more
- pcdh18b: (Larval:Day 5, RNA in situ) PMID:18415941; (Larval:Protruding-mouth, RNA in situ) PMID:18415941
- pcna: (Hatching:Long-pec, RNA in situ) PMID:21620798
- pdlim7: (Pharyngula:Prim-5, RNA in situ) PMID:19895804
- pds5b: (Hatching:Long-pec, RNA in situ) PMID:19723591; (Larval:Day 5, RNA in situ) PMID:19723591
- pfn1: (Larval:Protruding-mouth, RNA in situ) PMID:30165106
- phf21ab: (Hatching:Long-pec, RNA in situ) PMID:22770980
- phlda3 (pleckstrin homology-like domain, family A, member 3): (Segmentation:20-25 somites, RNA in situ) PMID:19442542
- phox2bb: (Pharyngula:Prim-25, RNA in situ) PMID:23754957; (Larval:Day 4, RNA in situ) PMID:23754957; 3 more
- pi4kb: (Pharyngula:Prim-15, RNA in situ) PMID:19320994; (Hatching:Long-pec, RNA in situ) PMID:19320994; 5 more
- pink1: (Pharyngula:Prim-5, RNA in situ) PMID:19320994; (Hatching:Pec-fin, RNA in situ) PMID:19320994; 5 more
- piwil2: (Pharyngula:Prim-25, immunohistochemistry) PMID:20007318; (Pharyngula:Prim-25, RNA in situ) PMID:20007318; 7 more
- pkdcca: (Hatching:Long-pec, RNA in situ) PMID:23559552; (Pharyngula:Prim-5, RNA in situ) PMID:23559552
- pkdccb: (Hatching:Long-pec, RNA in situ) PMID:23559552
- pknox1.2: (Pharyngula:Prim-25, RNA in situ) PMID:20423710; (Pharyngula:Prim-5, RNA in situ) PMID:20423710
- plxnd1: (Larval:Protruding-mouth, RNA in situ) PMID:21688347
- polr1c (RNA polymerase I and III subunit C): (Hatching:Long-pec, RNA in situ) PMID:26972049
- prdm1a: (Pharyngula:Prim-5, RNA in situ) PMID:32044379; (Segmentation:14-19 somites, RNA in situ) PMID:18231586; 1 more
- prrx1a: (Hatching:Long-pec, RNA in situ) PMID:21674688; (Segmentation:20-25 somites, RNA in situ) PMID:21674688; 2 more
- prrx1b: (Pharyngula:Prim-5, RNA in situ) PMID:21674688; (Pharyngula:Prim-25, RNA in situ) PMID:21674688; 1 more
- qars1: (Larval:Protruding-mouth, RNA in situ) PMID:34872004; (Hatching:Long-pec, RNA in situ) PMID:34872004; 1 more
- rab11a: (Larval:Day 4, RNA in situ) PMID:31884948
- rab11bb: (Larval:Day 4, RNA in situ) PMID:31884948
- rad21a: (Larval:Day 5, RNA in situ) PMID:19723591; (Hatching:Long-pec, RNA in situ) PMID:20553708; 1 more
- rars1: (Hatching:Long-pec, RNA in situ) PMID:34872004; (Larval:Day 4, RNA in situ) PMID:34872004; 1 more
- rhcgl1: (Larval:Days 7-13, RNA in situ) PMID:19279128
- rln1: (Pharyngula:Prim-5, RNA in situ) PMID:22671140; (Pharyngula:Prim-15, RNA in situ) PMID:22671140
- rmrp: (Larval:Day 4, RNA in situ) PMID:31237961; (Larval:Protruding-mouth, RNA in situ) PMID:31237961
- rnf41: (Pharyngula:Prim-25, RNA in situ) PMID:21596016
- rock2a: (Hatching:Long-pec, RNA in situ) PMID:12062050
- rsad2: (Larval:Day 5, RNA in situ) PMID:36309322
- rspo3: (Hatching:Long-pec, RNA in situ) PMID:24918770
- runx2b: (Larval:Protruding-mouth, RNA in situ) PMID:19948063
- rxfp1: (Pharyngula:Prim-5, RNA in situ) PMID:21158758
- s100p: (Larval:Protruding-mouth, RNA in situ) PMID:33728688
- sall1a (spalt-like transcription factor 1a): (Hatching:Pec-fin, RNA in situ) PMID:12590351
- sars1: (Hatching:Long-pec, RNA in situ) PMID:34872004; (Larval:Day 4, RNA in situ) PMID:34872004; 1 more
- satb2 (SATB homeobox 2): (Pharyngula:Prim-25, RNA in situ) PMID:21089028; (Hatching:Pec-fin, RNA in situ) PMID:21089028; 2 more
- sbds: (Hatching:Long-pec, RNA in situ) PMID:18356737
- sema3aa (sema domain, immunoglobulin domain (Ig), short basic domain, secreted, (semaphorin) 3Aa): (Pharyngula:Prim-15, RNA in situ) PMID:10386838
- septin10 (septin 10): (Larval:Day 4, RNA in situ) PMID:39672481; (Larval:Protruding-mouth, RNA in situ) PMID:39672481; 1 more
- septin12: (Hatching:Long-pec, RNA in situ) PMID:39672481; (Larval:Day 4, RNA in situ) PMID:39672481; 1 more
- sfrp2: (Hatching:Long-pec, RNA in situ) PMID:22214306
- slc25a25a: (Hatching:Long-pec, RNA in situ) PMID:19320994; (Larval:Protruding-mouth, RNA in situ) PMID:19320994; 5 more
- slc26a3.1: (Larval:Day 6, immunohistochemistry) PMID:19801433; (Larval:Days 7-13, immunohistochemistry) PMID:19801433
- slc4a1b: (Larval:Day 4, RNA in situ) PMID:21123736; (Larval:Day 5, RNA in situ) PMID:21123736
- slc4a4b: (Larval:Day 5, RNA in situ) PMID:21123736; (Larval:Day 4, RNA in situ) PMID:21123736
- slc7a1a: (Larval:Day 5, RNA in situ) PMID:32980952; (Larval:Protruding-mouth, RNA in situ) PMID:32980952
- smad7: (Pharyngula:Prim-5, RNA in situ) PMID:12112463
- smc1al: (Larval:Day 5, RNA in situ) PMID:19723591; (Hatching:Long-pec, RNA in situ) PMID:19723591
- smc2: (Hatching:Long-pec, RNA in situ) PMID:19723591; (Larval:Day 5, RNA in situ) PMID:19723591
- smc3: (Larval:Day 5, RNA in situ) PMID:19723591; (Hatching:Long-pec, RNA in situ) PMID:19723591
- smc4: (Larval:Day 5, RNA in situ) PMID:19723591; (Hatching:Long-pec, RNA in situ) PMID:19723591
- smpx: (Larval:Protruding-mouth, RNA in situ) PMID:32197943
- snapc4: (Larval:Protruding-mouth, RNA in situ) PMID:22222761
- sox11b: (Hatching:Long-pec, RNA in situ) PMID:10741422
- sox5: (Hatching:Long-pec, RNA in situ) PMID:26657540
- sox6: (Hatching:Long-pec, RNA in situ) PMID:26657540
- sox9a: (Hatching:Pec-fin, RNA in situ) PMID:19948063; (Hatching:Pec-fin, RNA in situ) PMID:23667588; 12 more
- sox9b: (Hatching:Long-pec, RNA in situ) PMID:19948063; (Hatching:Long-pec, RNA in situ) PMID:24040141; 3 more
- spry1: (Hatching:Long-pec, RNA in situ) PMID:26689368; (Hatching:Long-pec, RNA in situ) PMID:18729221
- spry4: (Hatching:Long-pec, RNA in situ) PMID:26689368
- st8sia3 (ST8 alpha-N-acetyl-neuraminide alpha-2,8-sialyltransferase 3): (Larval:Protruding-mouth, RNA in situ) PMID:18265011
- sulf1: (Pharyngula:Prim-5, RNA in situ) PMID:20981828; (Pharyngula:Prim-5, RNA in situ) PMID:23959107; 1 more
- sulf2b: (Pharyngula:Prim-5, RNA in situ) PMID:20981828
- sumo1 (small ubiquitin like modifier 1): (Larval:Protruding-mouth, RNA in situ) PMID:19704416
- sumo2b (small ubiquitin like modifier 2b): (Larval:Protruding-mouth, RNA in situ) PMID:19704416
- sumo3a: (Larval:Protruding-mouth, RNA in situ) PMID:19704416
- svep1: (Larval:Protruding-mouth, RNA in situ) PMID:28179432
- tars1: (Larval:Day 4, RNA in situ) PMID:30902983; (Larval:Protruding-mouth, RNA in situ) PMID:30902983; 1 more
- tbx1: (Pharyngula:Prim-5, RNA in situ) PMID:21347725; (Pharyngula:High-pec, RNA in situ) PMID:18446220; 2 more
- tcf21: (Hatching:Long-pec, RNA in situ) PMID:21347725; (Hatching:Pec-fin, RNA in situ) PMID:21347725; 3 more
- tcf7: (Hatching:Long-pec, RNA in situ) PMID:26689368
- tfam: (Larval:Protruding-mouth, RNA in situ) PMID:22465854; (Larval:Day 5, RNA in situ) PMID:22465854
- tie1: (Pharyngula:Prim-25, RNA in situ) PMID:32094112
- tmem237a: (Hatching:Long-pec, RNA in situ) PMID:22152675; (Larval:Protruding-mouth, RNA in situ) PMID:22152675
- tmem237b: (Hatching:Long-pec, RNA in situ) PMID:22152675
- tnfrsf1b: (Hatching:Long-pec, RNA in situ) PMID:24567948
- top2a: (Larval:Protruding-mouth, RNA in situ) PMID:19380487
- top2b: (Larval:Protruding-mouth, RNA in situ) PMID:22111588
- tp53: (Pharyngula:Prim-25, RNA in situ) PMID:26225764; (Larval:Protruding-mouth, RNA in situ) PMID:22965233; 3 more
- trim69: (Hatching:Long-pec, RNA in situ) PMID:27050765; (Larval:Protruding-mouth, RNA in situ) PMID:27050765
- tshz3b: (Pharyngula:Prim-25, RNA in situ) PMID:20108322
- ttpa: (Larval:Day 5, immunohistochemistry) PMID:34208660
- twist1a: (Pharyngula:Prim-15, RNA in situ) PMID:17685477; (Hatching:Long-pec, RNA in situ) PMID:23165295; 1 more
- twist1b: (Pharyngula:Prim-25, RNA in situ) PMID:17685477; (Larval:Protruding-mouth, RNA in situ) PMID:30372441
- txndc12: (Larval:Protruding-mouth, RNA in situ) PMID:30359749; (Hatching:Long-pec, RNA in situ) PMID:30359749; 1 more
- ugdh: (Pharyngula:Prim-15, RNA in situ) PMID:11533493
- vars1: (Pharyngula:Prim-25, RNA in situ) PMID:30755616; (Hatching:Long-pec, RNA in situ) PMID:30755616; 2 more
- vasna: (Pharyngula:Prim-25, RNA in situ) PMID:26492970
- vgll2a (vestigial-like family member 2a): (Hatching:Long-pec, RNA in situ) PMID:23791820
- vps4b: (Larval:Day 4, RNA in situ) PMID:27247351; (Larval:Protruding-mouth, RNA in situ) PMID:27247351; 2 more
- wars1: (Larval:Protruding-mouth, RNA in situ) PMID:34872004; (Hatching:Long-pec, RNA in situ) PMID:34872004
- wif1: (Hatching:Long-pec, RNA in situ) PMID:26689368
- wnt9a: (Hatching:Long-pec, RNA in situ) PMID:21093584; (Larval:Protruding-mouth, RNA in situ) PMID:21093584
- wsb1: (Adult, RT-PCR) PMID:18535746
- yap1: (Hatching:Long-pec, RNA in situ) PMID:19393221; (Pharyngula:Prim-25, RNA in situ) PMID:19393221
- yars1: (Larval:Protruding-mouth, RNA in situ) PMID:34872004
- zgc:92360: (Pharyngula:Prim-5, RNA in situ) PMID:23559552
- znf45l: (Pharyngula:Prim-25, RNA in situ) PMID:24209630; (Pharyngula:Prim-5, RNA in situ) PMID:24209630; 2 more

Structure: pharyngeal arch 3-7
Identifier: ZFA:0001613
Synonyms: branchial arch; branchial arches; branchial bar; branchial bars; gill arch; gill arches 1-5
Parent terms: is a anatomical entity; is a pharyngeal arch; part of pharynx; part of gill
Child terms with annotated genes: pharyngeal arch 3-7 skeleton (743); branchial muscle (13); pharyngeal arch 3 (48); pharyngeal arch 4 (36); pharyngeal arch 5 (31); pharyngeal arch 6 (35); pharyngeal arch 7 (66)
